Compound: Gefitinib
Species: Homo sapiens
Database: DSigDB
Evidence: text mining of abstracts

Genes named with it (90):
- ABCA1 (ATP binding cassette subfamily A member 1): PMID 22322185, 22002543, 20160029, 21479670, 24728492, 21660955
- ABCG2 (ATP binding cassette subfamily G member 2 (JR blood group)): PMID 22894673, 21332310, 21731744, 21731744, 21731744, 22978339
- AKR1B1 (aldo-keto reductase family 1 member B): PMID 20803614, 19826406, 21598249, 22414764, 21258428, 23086930
- ALK (ALK receptor tyrosine kinase): PMID 21777762, 22787412, 23617826, 21562939, 21051275, 24758501
- ATP1B1 (ATPase Na+/K+ transporting subunit beta 1): PMID 19499189, 23095522, 22252323, 21728961, 22623106
- ATP8A2 (ATPase phospholipid transporting 8A2): PMID 20553217, 22863610, 23380224, 23930994, 23273428, 21644362
- AURKB (aurora kinase B): PMID 22955422, 22022246, 21188243, 22131878, 22516386, 20684746
- BAX (BCL2 associated X, apoptosis regulator): PMID 19826406, 21959047, 19826407, 24374738, 24874286
- BCL2 (BCL2 apoptosis regulator): PMID 20153921, 20237869, 23609470, 19922467, 23382048, 24345487
- CASP3 (caspase 3): PMID 22160570, 22780906, 20211018, 21744078, 22429575, 23523951
- CASP9 (caspase 9): PMID 21037017, 23761220, 21744078, 24518510, 24890449
- CBX8 (chromobox 8): PMID 24971579, 24971999, 24296312, 22193779, 20558290
- CCNB1 (cyclin B1): PMID 24832599, 22447226, 21369704, 21084261, 24009843
- CDCA7L (cell division cycle associated 7 like): PMID 20660959, 21264830, 21264830, 22028294, 22028294
- CDH2 (cadherin 2): PMID 23915069, 22752005, 19070520, 19070520, 20945437, 20530582
- CDKN2A (cyclin dependent kinase inhibitor 2A): PMID 20204295, 23761220, 21822312, 21987724, 24376819, 24101933
- CDT1 (chromatin licensing and DNA replication factor 1): PMID 23277288, 19495754, 24297888, 24457609, 22515119, 20460504
- CEACAM3 (CEA cell adhesion molecule 3): PMID 21368494, 21651645, 21368495, 23099808, 22276032, 23591159
- COG3 (component of oligomeric golgi complex 3): PMID 23063521, 23499205, 22992338, 22281684, 21274259, 23817662
- CYGB (cytoglobin): PMID 23094511, 23664723, 23552470, 23207012, 20195169, 24041628
- CYP2C8 (cytochrome P450 family 2 subfamily C member 8): PMID 23094511, 23664723, 23664723, 23207012, 22111840, 22111840
- CYREN (cell cycle regulator of NHEJ): PMID 22613338, 21628735, 21233173, 21292687, 20184251, 22087096
- DDR2 (discoidin domain receptor tyrosine kinase 2): PMID 21895983, 22280060, 23842453, 19826406, 20127143, 21726539
- EGF (epidermal growth factor): PMID 20942631, 20238419, 21273181, 22500688, 23403632, 23617344
- EGFR (epidermal growth factor receptor): PMID 24361280, 22397594, 23766595, 21769434, 20107421, 22410386
- EIF4EBP1 (eukaryotic translation initiation factor 4E binding protein 1): PMID 21187458, 24337846, 24518510, 20692828, 23690929
- ELF3 (E74 like ETS transcription factor 3): PMID 24695557, 21159653, 22523681, 21402055, 19956893, 22815959
- EML4 (EMAP like 4): PMID 23785245, 21777762, 21904575, 21562939, 23394083, 23918070
- EPHB2 (EPH receptor B2): PMID 22088142, 22799348, 24971934, 25058005, 20881637, 22777356
- ERBB2 (erb-b2 receptor tyrosine kinase 2): PMID 20038315, 20346177, 19473722, 20476793, 22199274, 21554040
- ERBB3 (erb-b2 receptor tyrosine kinase 3): PMID 20038315, 20145185, 24646054, 20160029, 23609470, 23292912
- ERBB4 (erb-b2 receptor tyrosine kinase 4): PMID 24646054, 23493883, 21220471, 24520092, 24819550, 20064507
- ESR1 (estrogen receptor 1): PMID 21220480, 22616615, 21516302, 21234672, 23438670, 24831079
- ETFB (electron transfer flavoprotein subunit beta): PMID 23362829, 21651645, 21651645, 24388494, 22443647, 20934974
- FGF13 (fibroblast growth factor 13): PMID 24325060, 22925500, 23536707, 21152424, 23552882
- FLT1 (fms related receptor tyrosine kinase 1): PMID 23270402, 20709649, 20199974, 20061136, 21367530, 23966794
- FN1 (fibronectin 1): PMID 24388494, 22993320, 21315472, 23533381, 22188922, 20851879
- GYPE (glycophorin E (MNS blood group)): PMID 24133973, 22851616, 22851616, 21235620, 21997136, 19850672
- H2AX (H2A.X variant histone): PMID 20731837, 24606853, 23903906, 24780295, 21455577
- HLP (hyperkeratosis lenticularis perstans): PMID 23664723, 23552470, 20684746, 24133973, 21553932, 24157377
- HRAS (HRas proto-oncogene, GTPase): PMID 22177492, 23617344, 21558399, 20028932, 21414214, 20093389
- HSD17B1 (hydroxysteroid 17-beta dehydrogenase 1): PMID 22342216, 24100792, 23575351, 21959795, 23840269, 22483783
- IGF1R (insulin like growth factor 1 receptor): PMID 22593449, 23911281, 21598249, 21959795, 22855581, 22855581
- IGFBP1 (insulin like growth factor binding protein 1): PMID 23619944, 23619944, 22987020, 22987020, 23106397, 21367530
- IGFBP3 (insulin like growth factor binding protein 3): PMID 21805046, 21805046, 21440951, 24339922, 20851879, 23178489
- IL6 (interleukin 6): PMID 21687596, 20004525, 23152012, 23327866, 23952047, 19589612
- INS (insulin): PMID 24631288, 24223798, 20332435, 21069103, 20664824
- KDR (kinase insert domain receptor): PMID 20061136, 22011666, 21510831, 24661286, 20838437, 24191956
- MAP3K1 (mitogen-activated protein kinase kinase kinase 1): PMID 21138763, 24108744, 22565394, 24068620, 21074412, 23470965
- MAPK3 (mitogen-activated protein kinase 3): PMID 21940500, 23155255, 19739079, 22083990, 22083990, 22722337
- MET (MET proto-oncogene, receptor tyrosine kinase): PMID 22154113, 22263058, 20388064, 21687596, 22114572, 20519133
- MTOR (mechanistic target of rapamycin kinase): PMID 23332287, 20421816, 23525575, 23061908, 24041628, 21961653
- MYC (MYC proto-oncogene, bHLH transcription factor): PMID 22722337, 23185274, 24376819, 21916433, 20459769, 24890449
- NKX2-1 (NK2 homeobox 1): PMID 20491778, 19581016, 21598249, 23617826, 22439932, 22439932
- NRG1 (neuregulin 1): PMID 20215504, 24819550, 21467033, 21467033, 25013379
- NSG1 (neuronal vesicle trafficking associated 1): PMID 20122271, 21616632, 23917393, 23384777, 23633920, 23896512
- NUCLEOLIN (nucleolin multifunctional protein): PMID 20153921, 24836441, 23575351, 20004525, 21252719, 21471286
- PARP2 (poly(ADP-ribose) polymerase 2): PMID 21777766, 22160570, 24606853, 20211018, 22565394, 23588221
- PAX3 (paired box 3): PMID 20122271, 23106397, 22013934, 24454732, 24632202, 24890449
- PCNA (proliferating cell nuclear antigen): PMID 23830194, 23255615, 19956829, 21951604, 24971999, 23917393
- PCSK9 (proprotein convertase subtilisin/kexin type 9): PMID 22935675, 22173954, 21645449, 23707949, 23714663, 24246864
- PGP (phosphoglycolate phosphatase): PMID 22446631, 20211018, 24399305, 21878657, 22290742, 24842595
- PGR (progesterone receptor): PMID 23438670, 22612393, 20148071, 22808167, 21339261, 20685042
- PIK3CD (phosphatidylinositol-4,5-bisphosphate 3-kinase catalytic subunit delta): PMID 22095222, 22925034, 23525575, 23200321, 23563269, 24857785
- PLXNA3 (plexin A3): PMID 21274533, 22883988, 24309368, 23980091, 23749122, 20022809
- POLD4 (DNA polymerase delta 4, accessory subunit): PMID 23714663, 20846305, 22923287, 22439932, 24675177, 24138903
- POMC (proopiomelanocortin): PMID 23737437, 23737437, 22105169, 22105169, 20725548
- PPARG (peroxisome proliferator activated receptor gamma): PMID 20199974, 20061136, 23409107, 23523696, 20729074, 24155892
- PR@: PMID 19660826, 21272953, 24335388, 20453692, 21223694, 21527506
- PRDX2 (peroxiredoxin 2): PMID 21087080, 24801752, 22389426, 22967907, 24269963
- PTEN (phosphatase and tensin homolog): PMID 22095222, 23091447, 22503506, 23056179, 20444542, 22502680
- PTK2B (protein tyrosine kinase 2 beta): PMID 21876698, 22978339, 20159991, 22315058, 20097187, 22177475
- RAF1 (Raf-1 proto-oncogene, serine/threonine kinase): PMID 23695170, 22907845, 24568969, 24501773, 22174910
- RASGRF1 (Ras protein specific guanine nucleotide releasing factor 1): PMID 21779929, 21622718, 23045285, 21440951, 21626329, 23507559
- RNASEH2A (ribonuclease H2 subunit A): PMID 21460858, 19922467, 23324306, 22252323, 22252323, 22252323
- ROS1 (ROS proto-oncogene 1, receptor tyrosine kinase): PMID 20226526, 23507588, 24857785, 24165158, 24889366, 23918070
- RPN2 (ribophorin II): PMID 20154488, 21890422, 23064067, 21084815, 20841924, 23334261
- SCARNA5 (small Cajal body-specific RNA 5): PMID 22523681, 20460504, 23724064, 21744078, 21439954, 19997873
- SETD2 (SET domain containing 2, histone lysine methyltransferase): PMID 23523696, 21411223, 21966417, 21544845, 24486412, 21750552
- SH3PXD2A (SH3 and PX domains 2A): PMID 22513208, 19473722, 21768327, 22271877, 22992338, 21274259
- SLC22A3 (solute carrier family 22 member 3): PMID 23566288, 24001610, 22384257, 21252289, 24489728
- SMC3 (structural maintenance of chromosomes 3): PMID 21159653, 20237869, 23382048, 24345487, 24068620, 23270470
- SRC (SRC proto-oncogene, non-receptor tyrosine kinase): PMID 22280060, 24911146, 23095522, 21623279, 23974111
- SSTR4 (somatostatin receptor 4): PMID 24586159, 21712056, 21712056, 21712056, 20388507, 20388507
- STAT3 (signal transducer and activator of transcription 3): PMID 21940500, 20406974, 20881637, 24280348, 20332450, 22313637
- TACR2 (tachykinin receptor 2): PMID 23601898, 22384257, 24890158, 22541616, 24661286, 24489728
- TFE3 (transcription factor binding to IGHM enhancer 3): PMID 21622718, 22503506, 20646614, 21053345, 21423210, 23066446
- TP53 (tumor protein p53): PMID 21045690, 24602316, 21527506, 21216229, 21216229, 22523681
- VEGFA (vascular endothelial growth factor A): PMID 20470671, 24639458, 21520063, 21658718, 22409867, 21738104
- VIM (vimentin): PMID 23915069, 22315058, 24464917, 24890158, 23638973, 22993320
